Ire1 complex (GO:1990332)
Homo sapiens, miEAA, GO Annotations indirect mature

microRNAs (47):
- hsa-miR-4310
- hsa-miR-6746-5p
- hsa-let-7a-2-3p
- hsa-miR-107
- hsa-miR-6887-3p
- hsa-miR-7157-5p
- hsa-miR-4695-5p
- hsa-miR-6771-5p
- hsa-miR-4768-3p
- hsa-miR-649
- hsa-miR-103a-3p
- hsa-miR-4687-3p
- hsa-miR-192-3p
- hsa-let-7g-3p
- hsa-miR-5193
- hsa-miR-3173-3p
- hsa-miR-1291
- hsa-miR-3612
- hsa-miR-4700-3p
- hsa-miR-199a-5p
- hsa-let-7a-5p
- hsa-miR-650
- hsa-miR-6749-3p
- hsa-miR-1184
- hsa-miR-5582-5p
- hsa-miR-485-5p
- hsa-miR-3929
- hsa-miR-1827
- hsa-miR-4478
- hsa-miR-940
- hsa-miR-186-5p
- hsa-miR-490-3p
- hsa-miR-6884-5p
- hsa-miR-302f
- hsa-miR-4680-5p
- hsa-miR-665
- hsa-miR-4667-3p
- hsa-miR-7158-3p
- hsa-miR-6891-5p
- hsa-miR-451b
- hsa-miR-7160-5p
- hsa-miR-6893-5p
- hsa-miR-219b-3p
- hsa-miR-6808-5p
- hsa-miR-4649-3p
- hsa-miR-4722-5p
- hsa-miR-4539
